GO term: type I interferon-mediated signaling pathway
Species: Homo sapiens
Database: Gene Ontology annotations
Description: The series of molecular signals initiated by type I interferon binding to its receptor on the surface of a target cell, and ending with the regulation of a downstream cellular process, e.g. transcription. Type I interferons include the interferon-alpha, beta, delta, episilon, zeta, kappa, tau, and omega gene families.
Identifier: GO:0060337
Synonyms: type I interferon signaling pathway; type I interferon-activated signaling pathway
Parent terms: is a interferon-mediated signaling pathway; part of cellular response to type I interferon
Aspect: biological process
Evidence codes: IBA biological aspect of ancestor; IC inferred by curator; IDA direct assay; IEA electronic annotation; IMP mutant phenotype; ISS sequence or structural similarity; NAS non-traceable author statement; TAS traceable author statement

Genes annotated directly (41):
- AZI2 (5-azacytidine induced 2): involved in, NAS PMID:17142768
- CR2 (complement C3d receptor 2): involved in, IDA PMID:1849076
- HDAC4 (histone deacetylase 4): involved in, IDA PMID:31127039
- IFI27 (interferon alpha inducible protein 27): involved in, IMP PMID:27777077
- IFNA1 (interferon alpha 1): involved in, NAS PMID:30936491
- IFNA10 (interferon alpha 10): involved in, NAS PMID:30936491; IBA
- IFNA14 (interferon alpha 14): involved in, NAS PMID:30936491; IBA
- IFNA16 (interferon alpha 16): involved in, NAS PMID:30936491; IBA
- IFNA17 (interferon alpha 17): involved in, NAS PMID:30936491; IBA
- IFNA2 (interferon alpha 2): involved in, IDA PMID:22783022; NAS PMID:30936491; IDA PMID:8082511; IBA
- IFNA21 (interferon alpha 21): involved in, NAS PMID:30936491; IBA
- IFNA4 (interferon alpha 4): involved in, NAS PMID:30936491; IBA
- IFNA5 (interferon alpha 5): involved in, NAS PMID:30936491; IBA
- IFNA6 (interferon alpha 6): involved in, NAS PMID:30936491; IBA
- IFNA7 (interferon alpha 7): involved in, NAS PMID:30936491; IBA
- IFNA8 (interferon alpha 8): involved in, NAS PMID:30936491; IBA
- IFNAR1 (interferon alpha and beta receptor subunit 1): involved in, IDA PMID:21854986; NAS PMID:30936491; IDA PMID:7665574; IBA
- IFNAR2 (interferon alpha and beta receptor subunit 2): involved in, IDA PMID:21854986; IMP PMID:26424569; NAS PMID:30936491; IDA PMID:7665574; 1 more
- IFNB1 (interferon beta 1): involved in, IDA PMID:18035482; NAS PMID:30936491; IDA PMID:33581076; IBA
- IFNE (interferon epsilon): involved in, NAS PMID:30936491; IBA
- IFNK (interferon kappa): involved in, NAS PMID:30936491; IBA
- IFNW1 (interferon omega 1): involved in, NAS PMID:30936491; IBA
- IKBKE (inhibitor of nuclear factor kappa B kinase subunit epsilon): involved in, NAS PMID:17142768; NAS PMID:21931631
- IRAK1 (interleukin 1 receptor associated kinase 1): involved in, IMP PMID:23633945
- IRF3 (interferon regulatory factor 3): involved in, IEA
- IRF7 (interferon regulatory factor 7): involved in, IEA
- JAK1 (Janus kinase 1): involved in, IDA PMID:7532278; IDA PMID:8232552; TAS
- MAVS (mitochondrial antiviral signaling protein): involved in, NAS PMID:25847972
- MYD88 (MYD88 innate immune signal transduction adaptor): involved in, IMP PMID:23633945
- OAS1 (2'-5'-oligoadenylate synthetase 1): involved in, IMP PMID:28640813; IBA
- OAS2 (2'-5'-oligoadenylate synthetase 2): involved in, ISS; IBA; IEA
- SIN3A (SIN3 transcription regulator family member A): involved in, IMP PMID:22783022
- SP100 (SP100 nuclear body protein): involved in, IC PMID:8810287
- STAT1 (signal transducer and activator of transcription 1): involved in, IDA PMID:23386060; ISS; IBA; IEA
- STAT2 (signal transducer and activator of transcription 2): involved in, IMP PMID:23391734; IMP PMID:31836668; IMP PMID:32092142; IBA; 1 more
- TANK (TRAF family member associated NFKB activator): involved in, NAS PMID:21931631
- TBK1 (TANK binding kinase 1): involved in, NAS PMID:17142768; NAS PMID:21931631
- TBKBP1 (TBK1 binding protein 1): involved in, NAS PMID:21931631
- TRAF3 (TNF receptor associated factor 3): involved in, NAS PMID:25847972
- TRIM65 (tripartite motif containing 65): acts upstream of or within, IMP PMID:28031478 | involved in, IEA
- TYK2 (tyrosine kinase 2): involved in, IDA PMID:8232552; TAS

Genes annotated directly: involved in, IBA (6):
IFITM2 IFITM1 C9JQL5 OASL IFITM3 OAS3

Complexes and other annotated entities (20):
- Interferon alpha receptor-ligand complex, IFNA1 variant: involved in, NAS PMID:30936491
- Interferon alpha receptor-ligand complex, IFNA10 variant: involved in, NAS PMID:30936491
- Interferon alpha receptor-ligand complex, IFNA14 variant: involved in, NAS PMID:30936491
- Interferon alpha receptor-ligand complex, IFNA16 variant: involved in, NAS PMID:30936491
- Interferon alpha receptor-ligand complex, IFNA17 variant: involved in, NAS PMID:30936491
- Interferon alpha receptor-ligand complex, IFNA2 variant: involved in, NAS PMID:30936491
- Interferon alpha receptor-ligand complex, IFNA21 variant: involved in, NAS PMID:30936491
- Interferon alpha receptor-ligand complex, IFNA4 variant: involved in, NAS PMID:30936491
- Interferon alpha receptor-ligand complex, IFNA5 variant: involved in, NAS PMID:30936491
- Interferon alpha receptor-ligand complex, IFNA6 variant: involved in, NAS PMID:30936491
- Interferon alpha receptor-ligand complex, IFNA7 variant: involved in, NAS PMID:30936491
- Interferon alpha receptor-ligand complex, IFNA8 variant: involved in, NAS PMID:30936491
- Interferon beta receptor-ligand complex: involved in, NAS PMID:30936491
- Interferon epsilon receptor-ligand complex: involved in, NAS PMID:30936491
- Interferon kappa receptor-ligand complex: involved in, NAS PMID:30936491
- Interferon omega receptor-ligand complex: involved in, NAS PMID:30936491
- MAVS-TRAF3 E3 ubiquitin ligase complex: involved in, NAS PMID:25847972
- TBK1-IKKepsilon-NAP1 complex: involved in, NAS PMID:17142768
- TBK1-IKKepsilon-SINTBAD complex: involved in, NAS PMID:21931631
- TBK1-IKKepsilon-TANK complex: involved in, NAS PMID:21931631
